Organism: Homo sapiens
Source: Harmonizome dataset CTD Gene-Chemical Interactions
Set type: chemical
Association: gene-chemical associations by manual literature curation
Measurement: association by literature curation

Genes (34):
- CYCS (cytochrome c, somatic)
- CASP9 (caspase 9)
- MAPK3 (mitogen-activated protein kinase 3)
- IFNG (interferon gamma)
- PDK1 (pyruvate dehydrogenase kinase 1)
- ADIPOQ (adiponectin, C1Q and collagen domain containing)
- MAPK1 (mitogen-activated protein kinase 1)
- TGFB1 (transforming growth factor beta 1)
- UGT1A9 (UDP glucuronosyltransferase family 1 member A9)
- UGT1A7 (UDP glucuronosyltransferase family 1 member A7)
- MMP9 (matrix metallopeptidase 9)
- UGT1A8 (UDP glucuronosyltransferase family 1 member A8)
- PTGS2 (prostaglandin-endoperoxide synthase 2)
- PTEN (phosphatase and tensin homolog)
- ABCC1 (ATP binding cassette subfamily C member 1 (ABCC1 blood group))
- CAT (catalase)
- GSK3B (glycogen synthase kinase 3 beta)
- APP (amyloid beta precursor protein)
- AKT1 (AKT serine/threonine kinase 1)
- GPT (glutamic--pyruvic transaminase)
- SLC16A1 (solute carrier family 16 member 1)
- MMP2 (matrix metallopeptidase 2)
- RELA (RELA proto-oncogene, NF-kB subunit)
- BCL2 (BCL2 apoptosis regulator)
- CASP7 (caspase 7)
- UGT1A1 (UDP glucuronosyltransferase family 1 member A1)
- BAX (BCL2 associated X, apoptosis regulator)
- UGT1A10 (UDP glucuronosyltransferase family 1 member A10)
- TNF (tumor necrosis factor)
- ABCB11 (ATP binding cassette subfamily B member 11)
- ACTA2 (actin alpha 2, smooth muscle)
- CASP3 (caspase 3)
- AIFM1 (apoptosis inducing factor mitochondria associated 1)
- LEP (leptin)

Set: morin
A pentahydroxyflavone that is 7-hydroxyflavonol bearing three additional hydroxy substituents at positions 2' 4' and 5. (Chemical Entities of Biological Interest Ontology, CHEBI_75092)
Link: http://ctdbase.org/detail.go?type=chem&acc=C008548
